Gene set: B1top2000genes
Species: Homo sapiens
Database: Enrichr library Enrichr Users Contributed Lists 2020
Set type: gene lists contributed by users
Resource: https://maayanlab.cloud/Enrichr

Genes (1720):
CDH1, ARRDC1, GSTO1, TMEM208, PLCB3, EEF2, TOMM40, NDUFA3, SNHG20, MRPL21, ANO9, HNRNPA1, GGTLC2, CLDN3, NAA10, DRG1, SLC25A5, RNASEK, ATP6V1G1, CMAS, GAS5, ABHD17C, TSFM, DDT, IGHV1-8,
RPS26P11, IFI30, MRPL36, ETFB, SARNP, CISD1, SERF2, MAPRE1, NOXO1, PRR13, MRFAP1L1, HSD17B12, RPL28, PCBP1, RAB6A, SARAF, PSMC4, MAT2A, PPA2, NDUFA8, PHB2, SETSIP, PPIG, TAGLN2, ATP6V1F,
TMEM98, TMEM183BP, ALPP, HINT2, SAMM50, UBC, IDH1, SGTA, IGKV3-15, COPS7A, TMA7B, EWSR1, DNAJB6, GGT2P, DGAT1, TRMT112, TMEM176B, SPCS1, MGST2, MALAT1, WDR1, AAMDC, S100A1, TMEM50A, RBM25,
MAOA, RAB1C, PDE9A, CAPZB, HINT1, UBE2NL, RPLP1, RPL37AP8, MORF4L2, MRPL51, SRSF1, ACADM, MCU, GNG12, RSL1D1, CD81, HNRNPCL4, UAP1, PPP1CA, MRPL42, CTSZ, FBL, NDUFB7, MEP1B, UBB,
RNF103-CHMP3, APOA4, SAE1, TMEM234, AP1M2, BUD31, HMGCL, TALDO1, SEPHS2, DHRS4L2, PRDX5, SAT1, TEN1, BDH1, LSM2, PNRC1, IL18, PSMD3, CTTN, TONSL, COX6B1, COX7B, COMMD4, ELOB, RPL18A,
FUOM, GSTP1, MIF, PPIB, ELAVL1, TAX1BP1, RPS25, AMDHD2, S100A10, CTSD, HNRNPH1, FAM162A, SQSTM1, DEFA5, NDUFB11, ALG5, RAP1BL, GABARAPL2, ARF6, MRPL13, RPL34, HDGF, POLR2K, PSMD7, NOP56,
CORO2A, TIMCC, RFC2, NDUFAF2, RPS20, TPM1, CTNNB1, BIRC5, JAML, RPL18, PTS, ARPC1A, PSMD8, TMEM14DP, COX4I1, COPS6, SNRNP40, DHRS4, TSLIG1, NAA38, EIF3M, BANF1, CHP2, MLEC, TMEM176A,
MLXIPL, UCP2, KRT20, MUC13, ARG2, MRPL24, IGLC3, SLC25A11, MYL7, AP3S1, S100A6, GNAS, ELOVL1, RN7SK, LGALS3, RPL6, VTI1B, KMT5A, SLC25A39, IFITM2, ANXA4, S100A16, RPL35A, ACTB, NDUFB2,
GAR1, NDUFV1, PGAM1, RPL24, CHGB, RBX1, GSR, LSM8, CGREF1, MYL12B, B4GALNT2, CHKB, MRPS21, COX17, NDUFAF8, PHF5A, PKM, APOO, RAC1, EZR, SPINT2, PGRMC1, IMPDH2, AHSA1, GUK1,
CDC34, LAMTOR4, RPL15, NDUFS2, FARSB, TSPAN31, TRAM1, CAPRIN1, NHP2, ZCCHC7, MLF2, BZW1, ARCN1, TSPAN8, CCNB2, CLPTM1, STK38, MMADHC, RAP1B, HSPA8, IMMT, PAIP2, VDR, VMP1, STARD3NL,
HSP90B2P, SNHG9, NXF1, CEACAM7, OAT, IFITM3, RNH1, RPS9, KRTCAP3, ARPC2, NDUFA6, IER3IP1, DGCR6L, SPTLC2, AK2, HDHD3, DDRGK1, MTCH1, IGHV1-69D, CAPZA1, SNRPD3, FDPS, TOMM22, DRAM2, FABP2,
SPINK4, TMEM59, HADHA, CHCHD7, SRSF2, PSG8, NDUFA9, DPP4, MRPS15, RRP1, RPS4X, SFPQ, FRG1, POLR2L, HADHB, HSPE1, TYMS, MTCH2, AADAC, RNF181, CD82, SMIM22, VAPA, UXT, HDAC2,
PSMB4, NUCB1, MIEN1, TAF6L, POLR2I, BRD2, ABCF1, PREB, EEF1B2, POLR2J, TXNDC17, VPS25, EPB41L3, SLC7A9, UBL5, RPLP0P6, NPTN, RBP2, ASPSCR1, IFI35, CTSS, ADH5, CYC1, SLC39A7, NME2,
GLRX, SLC39A4, ANXA2P2, PLSCR1, EIF3I, GPX4, GZMA, TIMM50, PRDX4, MRPL4, NIPSNAP3B, TMEM147, PLEKHJ1, TPT1P8, BOLA2B, FABP5P3, UCHL3, TXNIP, GDI2, NDUFA11, MRPL30, IGHV1OR15-9, EIF3E, FAM234A, MYL12A,
HOPX, MPC2, KRCC1, IGHV1-69-2, RPS18, EPCAM, ESD, ERGIC3, NDUFS1, LY6E, MRPL27, SMDT1, VIL1, MS4A10, LGALS9, IDH3A, MRPL34, HSP90AB1, CLDN7, IGKV3D-7, ARPC4, SERINC3, NDFIP1, UBE2B, SRSF5,
CRIP1, MRPL55, SLC35B1, TUFM, NDUFC1, BNIP3L, RPL7, GPX1, ALYREF, BCCIP, SNX6, MRPL22, BOLA3, PABPC3, RPL36AL, RPS8, UNC50, THOC7, PARK7, BCAS2, TMCO1, TMEM120A, HNRNPF, SUMO1, ENO1,
MED28, HACD1, CHMP5, DCTN2, RANGRF, NECTIN2, TIMM13, EBP, RPL30, CST3, PROM1, DPH3, CLINT1, TSPAN15, PPP1R11, ACBD4, IRF2, CYSTM1, TCF25, GCLM, HAX1, POLR2J3, SNHG3, PRAP1, NDUFA10,
TNRC6A, KRT8, DPM1, AHCYL2, ARL1, RPS27L, NDUFB6, HMGA1, CKB, REXO2, TSN, TFF3, CDIPT, NMT1, YWHAZ, MCFD2, SMIM20, SDF4, SLC51A, EPS8L2, IGLC7, RPL39, PSMA2, ALDH18A1, ABRACL,
ATP6AP2, NOP10, TPD52, HMGN2, MAL2, YWHAH, APRT, RBM17, PDXDC2P, TM4SF20, CAT, RPL4, IGKV3OR2-268, FADS2, TMED10, LAPTM4A, KRTCAP2, EEF1A1P5, ANAPC13, SRP9, SSR2, SNRPGP15, SNRPB, SULT2B1, OSR2,
MRPL28, GGT1, KIF5B, UQCRHL, RPL26L1, CDC123, IGHV1-69, DEGS2, DPM3, ADCK5, GGT3P, FGFR1OP2, NMI, UBE2D3, RPL8, IGHV1-38-4, CLPS, BLOC1S2, MKLN1, UBE2L5, COX8A, CHGA, NSMCE4A, CDX1, IFNGR2,
HNRNPA1L3, PSG1, TMEM14EP, EIF3H, CDKN2B, TM4SF4, SPAG7, DPY30, COMMD3, SMIM24, UQCR11, DERA, CDK2AP2, CLPP, CKS1B, ARF1, GOLM1, DTYMK, CFL1, SRSF3, SERP1, MPI, RBBP4, GSTA2, UCHL5,
TECR, RASSF7, SDCBP, BHLHE41, CAPNS1, PDIA4, PSG4, IL17RC, KPNA2, STOML2, CCL25, AK6, RPN2, SS18L2, SEC61B, ITM2B, IMMP1L, NDFIP2, BSG, DYNLRB1, PARL, ECHS1, TRAPPC2L, DPH3P1, IGHV1-46,
CTH, AP2S1, PGK1, FKBP1C, ZG16, NDUFV2, HNRNPCL2, ALPI, SRSF9, SPINK1, RPS21, ALDOB, ARPC5, SRA1, TXNDC5, CDH17, IGLC6, YIF1A, HSP90AA1, SEC61A1, UQCRC1, PLEKHB2, CALM2, SPTSSA, SELENOW,
KCNE3, HCFC1R1, SEC13, PRELID1, REG3G, NAA20, IGHV1-18, HDAC3, APH1A, CMC1, NAPA, UQCRB, AP1S1, PSMA4, HYPK, DNAJC8, BECN1, NIPSNAP3A, TAX1BP3, ANAPC5, SELENOM, NTAN1, PPP1R1B, ATAD3C, PSMB8,
PNPLA2, CNPY2, SH3BGRL3, GSTA5, TOMM6, ZNHIT1, CLTA, COPB1, PSMB10, CHCHD10, CENPV, IGHV1OR15-1, MRPS33, PYY3, SMIM14, TMEM45B, AOC1, RAB1A, SDHD, BAG1, ANKRD13A, CCT5, PFDN6, CYB5B, RPSA,
TOMM5, SRP14, TJP3, SLC51B, RPS10, IGKC, FABP5, SRP19, CHD9, SRRM2, MRPS34, KDELR2, DRAP1, MAP1LC3B2, EIF3K, PDCL3, OSTC, ZFP36, COA3, MARK2, CDC26, SLC3A2, CENPX, YIPF1, RFK,
ATOX1, DNPEP, EEF1D, ERLN, RPS15A, PLS1, GIP, PDIA3, MYO15B, HSD17B10, POLR2C, UQCRQ, RER1, RPL37A, PSMA1, CORO1B, SRI, ACTN4, PSMD4, EIF2S2, TUBA1C, GGNBP2, PGAM4, HMGN1, SDF2L1,
MRFAP1, HNRNPM, MRPS12, DNAJA2, TPT1, MRPL32, OLFM4, GCC2, IRF1, SERHL2, SEM1, PCBD2, TIMM23, GNB1, ALDOA, PSME1, GHRL, GSTA3, TARDBP, COX7A1, NPM1, FMC1-LUC7L2, CACYBP, RPS27, GLMP,
COQ9, STK25, MYDGF, AIFM1, CNBP, RNPEP, UBE2N, COX7C, STXBP2, ATAD3A, PGP, ATP6V0B, DNAJC7, SPR, SDHB, SCT, PTGES3, GTF2A2, ERP44, FABP1, XBP1, PMPCB, MLX, ATAD3B, STK16,
APOC2, CEP85, SNU13, TM9SF3, STAP2, ATP1B1, PSMD12, NDUFA5, PSMC5, EIF3L, FNTA, SOD1, TMEM54, PYY, TMEM183A, ACTR3, RPL36, IGKV3-20, LPCAT3, DNAJC15, PFN1, RAB11A, HNRNPA3, UBA52, SURF4,
DYNLL1, CD74, AKR1A1, TSC22D1, ITLN1, MAPK1, EIF3G, RPL9, OCIAD2, CAMK2D, PCNP, LGALS3BP, SSRP1, MAGOH, RPL31, TMEM14B, CLDN15, SLC25A3, MED8, ANXA2, RRBP1, PEBP1, PSMD14, SEC11A, TUBA4A,
PSMC3, EEF1G, MOB4, IST1, IDH3B, IGHV1OR21-1, TMEM33, CYB5A, PTBP1, GAPDH, NUDT21, PDXDC1, NDUFB4, HSBP1, CEACAM6, MMP7, STT3A, RPS19, TRAPPC1, DDX39B, PSMB6, PSMC6, POLR1D, ANP32E, ELF3,
ACSL5, COPZ1, PUF60, COX20, PLP2, PHYH, TPM3, PLAC8, MAPK3, COX7A2, PSENEN, TMBIM4, MOGAT2, PSMB2, CWC15, COX7A2P2, APLP2, DDC, NOP58, MRPL17, YBX1, NDUFB8, CD63, GUCA2B, TFG,
HNF4G, CCT2, DHRS4L1, PPP2R1A, SNRPC, WDR83OS, SRSF10, BLOC1S1, LMAN2, MYH14, ANAPC11, UQCRFS1P1, STARD10, GPA33, PGD, CASP1, NME1-NME2, TOMM7, IVNS1ABP, LUZP1, ACADVL, NDUFS8, IFNGR1, IFT20, CCL5,
MVP, UQCC2, CNIH1, OXCT1, CEACAM5, SF3B6, TAPBP, CCDC107, RPLP2, TIMM17A, TIMM8B, MAP2K2, ECH1, PSG6, NET1, HES6, CTBP1, PKIG, SPCS2, POLD2, RPL17, ST3GAL4, MOCS2, CDK1, LSM5,
YWHAQ, HNRNPAB, RBM5, COX6C, AK3, ACTG1, PFDN5, UBE2C, PSMB1, MRPS16, TPI1, RTCB, IGHV1-2, CCT3, PSMA5, ABHD11, MRPL15, FAHD1, SERINC2, GLTP, DSTN, FAU, MRPS18A, PDCD6, TSG101,
NDUFAB1, LARS2, PTMS, ERH, CD47, PCBD1, RPL3, MKRN2OS, BRIX1, SELENOF, RNF128, CDC37, CCNL1, ACO2, NDUFA1, SFXN1, TIMM10B, HNRNPK, PRR15L, SLC25A10, HMGN5, CRIPT, LRRC59, HADH, GUCA2A,
PPA1, HNRNPU, PRDX3, GPS2, CORO1C, RAB11B, CYB5R3, MRPL12, ELOC, DUT, PSME2, UBE2J2, TSPAN13, ARL6IP4, CCNL2, CTSH, CCK, UBE2S, UQCRC2, TMEM9B, PRELID3B, DCTN6, DHRS1, RPS11, PSMD6,
MDH1, NDUFS6, TRAPPC4, BCAP31, CEBPZOS, FMC1, GNG5B, TMEM205, GLO1, PTTG2, RPL13A, HIGD2B, HMGB3, PPP1CB, TXN2, PSMC2, JTB, EIF5A, EIF3F, PRPF38B, ACADL, RPS6, GNB2, COPS5, PSMB9,
TMA7, ATP6V0C, ABCG2, RPS29, RPL22, RPL23A, TAF10, ZFYVE21, STMN1, PLIN3, MED10, CDKN2A, ATP6V1E1, CREG1, CSTB, PRKAR1A, MCM6, IGKV3-7, GMNN, TXNRD1, RPS12, PTTG3P, GSTA1, PPP1CC, SUCLA2,
RPS14, AGPAT2, TBCA, NFE2L2, SEC11C, RPL37, ID3, TM9SF2, GNG5, RAN, TMED9, IGKV3D-11, TMED4, S100A11, LAD1, SMIM7, SWI5, GIPC2, GLRX5, METTL26, ARL6IP1, AP2M1, PLGRKT, MRPL52, AP1AR,
IFRD1, NDUFV3, GTF3C6, UQCR10, ETFA, TMPRSS4, XPNPEP1, SAFB, C1QBP, PRDX1, PIN4, ME2, GPX2, HNRNPA2B1, LUC7L3, TEX261, MRPS24, MSRA, UQCRFS1, PDHB, NDUFA2, CHCHD1, CCT7, RPL21, TMBIM1,
MEA1, RNF186, IGKV3D-15, MRPL18, PSMA3, CASP6, CHCHD2P9, COX19, NOP53, VAMP8, RANBP1, FCGBP, TM2D2, AIMP1, CKS2, PSMB3, CD9, PGLYRP1, UBE2M, ARPC1B, RAB25, RPP21, PON2, RNF5, MRPS18C,
HIKESHI, MAPK13, TSTD1, RHOA, DAD1, SFN, SELENOK, ACAA2, ROMO1, CIDEB, GSTM1, MGAT4B, KRT7, CDA, HSP90AB3P, SLC39A5, KGD4, HMGB2, GORASP2, UBALD2, PNKD, RPL36A, CMBL, FYRD1, PMM2,
GHITM, RAB6D, ANXA13, CHPT1, APOA1, MANF, DHRS11, HAGH, MRPS18B, SCAMP2, TIMM23B, CSNK1G2, EIF4G2, REG4, TM6SF2, IER2, PDCD10, M6PR, ALDH9A1, ELOF1, CRB3, KCNN4, HIGD2A, MYL6, NAGK,
IGHV1-24, HSPA9, MRPL58, NSFL1C, SUCLG2, GNAI2, CCT4, PSAP, RNF187, FXYD3, BCL2L15, RBM39, NFKBIA, TM4SF5, CHMP3, HERPUD1, FTH1, TMEM126A, CLK1, SPINT1, ABCD3, MGST1, TBCB, TSLIG3C, SNRPG,
EMC4, DLD, DENR, LAMTOR5, PSMB5, SHISA5, RPSA2, SNX3, JCHAIN, PFDN2, NDUFC2, CNIH4, P4HB, AUP1, TMEM256, IRF8, CHMP2B, POMP, DNAJA1, SLIRP, SELENOP, GGTLC1, RBM3, FERMT1, PITPNA,
TSEN34, LAMTOR2, PERP, RPL13, ACOT13, MYO1A, NDUFB5, CCT6A, POLR2G, UGDH, ORMDL2, KLK1, ST14, SNRPD2, OCIAD1, SNRNP70, ENPEP, PPIL1, PDCD5, PPP1R14D, NONO, CAPZA2, YWHAE, FDX1, PSME3,
LGALS9B, CYBA, CDKN1A, MAGOHB, CNDP2, GLRX3, PRELID2, FCF1, B2M, EIF4A2, PSMB7, PAFAH1B3, RAB1B, UBE2L3, ADIPOR1, CSDE1, HIGD1A, SOCS2, NEDD8, TMEM258, FKBP1A, GSS, CALM3, MRPS25, MTTP,
AURKAIP1, CCT8, PIGR, SNRPE, RPL26, ACAT1, AFDN, DCTN3, EPS8L3, CDK11A, NDUFB10, CRELD2, GGTLC3, VPS29, PPP1R14B, THAP4, MECR, LYPLA1, SEC31A, RNF7, ISCU, PSMD11, PDHA1, EDF1, CSNK2B,
UBE2A, TRAP1, NMD3, SSU72, STYK1, HMGB1, PISD, NOL7, SRSF11, ALAS1, RBP7, NME2P1, LGALS9C, KDELR1, LSM3, CETN3, RPL23, EFHD2, ERP29, JUN, UFC1, HSPA1B, UFM1, PGLS, TMEM14C,
CANX, CLPTM1L, VDAC3, NTS, PET100, SLC25A1, RPS5, RAB8A, RBBP7, RAP1A, MGAM, PSG9, USP10, THYN1, COPE, CSNK1A1, C1D, SRRM1, RPL38, SLBP, UBXN1, SUMO2, SH3GLB1, RNASEH2A, EEF1A1,
IGHV1-45, RAB14, WBP2, MAP2K3, NDUFS4, CHCHD2, CIB1, MAP1LC3B, CNN3, SF3B2, ADK, KRAS, FKBP8, CCDC12, MRPL53, ATP1A1, DMBT1, PTP4A2, SON, PTTG1, SNF8, GDPD1, COMMD6, ARF4, CMPK1,
PIGP, CLIC1, GNA11, SYNGR2, SNRPA, RSRP1, RPS2, MKRN1, RPS26, OTC, EIF4A1, ITPK1, PSMD13, SNX1, AAMP, RNASE4, TRAPPC6A, MRPL54, GABARAP, DEK, MRPS14, LGALS2, ZC3H15, FKBP4, MPC1,
FKBP3, SNX7, KRT19, DDTL, DCTPP1, CDHR5, BUB3, NUCLEOLIN, LSM7, TMEM41A, TMEM97, VDAC2, REG3A, MRPL2, GCG, LETM1, PFKP, CHCHD3, PSMA6, TRIM28, ANP32B, DAZAP2, ARHGDIA, ADAT3, COX16,
EIF3B, GSTM3, RPL32, IGLC2, MPP1, STUB1, CDK11B, TSPAN1, SLC5A1, CLCA1, SULT1B1, PPP4C, CHMP1A, BPNT1, DNAJC19, RPS28, EXOSC7, JUNB, RPS23, MRPL37, APOC3, LYPD8, SST, NDUFB3, LAMP1,
PABPN1, CDK4, PRMT1, LDHA, METAP2, HNRNPD, COX5B, CD52, TSPO, SSR3, LTA4H, COX5A, NFU1, EIF6, MDH2, USH1C, GPD1, POP5, RPS7, TCP1, NDUFC2-KCTD14, SSB, NT5C, PRDX2, NUDC,
LSM4, PTP4A1, TCEAL9, IGHV1-58, RPA3, SSBP1, PPDPF, KLF5, RNASEH2C, COPS3, SMAGP, NECTIN3, LSR, CS, REEP6, CTSB, MAF1, PAPOLA, SNRPF, HDAC1, SSR4, PRPSAP1, FGFBP1, EMG1, OAZ1,
TMBIM6, HES1, FOS, TMPO, MED21, ATF4, HNRNPC, MORF4L1, SFT2D1, TIMM10, DAP3, MRPL14, CALML4, ACP5, B4GALNT1, IDH3G, RPL7A, RNPS1, BAIAP2L2, EIF4E, SUCLG1, HNRNPL, HSP90AA4P, RPL29, SLC35A4,
ACOT7, JUP, LIMA1, FUCA1, GEMIN7, ESRRA, SRSF7, PSMA7, LGALS4, NDUFS7, ARPC3, MGST3, QDPR, COX6A1, FBP2, UQCRH, NDUFS5, COMMD1, SDHC, GLOD5, PABPC1, CTNNA1, CFDP1, SFR1, ATRAID,
SERHL, PNP, FIS1, RPS6KA1, TMED2, RPL19, RPS17, MRPL41, RPS24, NDUFA7, NME1, SUB1, MPND, PTMA, PCYT2, RPS27A, RACK1, MUC2, CDC42, LAP3, ALDH2, DGCR6, ZCRB1, EIF4H, BAX,
RPS15, OGDH, CDX2, PSMD2, PCLAF, JUND, RPL27, COX7A2L, EIF1, BOLA2, GSTM5, FKBP2, ALDH1B1, IGKV3D-20, TMC4, SCP2, YWHAB, BRK1, POLR2J2, TUBA1B, PTTG1IP, MCEE, SORD, DDX5, ALDH16A1,
ZFAND6, MRPS17, MRPL48, PYCARD, RPS3, EIF3C, CHURC1, HEXA, PDIA6, CD38, GTF2H5, NUDT19, PFDN1, F11R, AKAP9, ECI1, NDUFA13, FABP6, RPL22L1, ARF5, CBR1, SERBP1, CCND2, CISD3, HNRNPA1L2,
EIF5, ISX, RAB6C, NDUFB9, COPS9, NAP1L4, HNF4A, CLTB, SMARCD2, SLC26A6, OST4, U2AF1, VCP, UGT1A1, PSG7, COQ7, PSMC1, PLPP2, TMSB10, DCUN1D5, MS4A18, MRPL40, TAF1D, CHMP2A, CYCS,
ADRM1, RPN1, IDH2, EMC8, COMT, ID1, RPL14, GALE, CUTA, GMPPA, DBNL, POLR2E, PDLIM1, IGKV3-11, PSG3, RPL27A, COX14, CDCA7, RPS13, HNRNPCL1, SELENOS, KRT18, TUBB4B, LASP1, YBX3,
SF3B1, CEACAM1, NACA, MRPL20, POLR2F, SRSF6, UBE2I, PCNA, MFF, TRA2B, CRYL1, EIF4A3, APEX1, GMDS, SUMO3, SNRNP27, TKT, CALR, AGR2, PRDX6, TSPAN3, COXFA4, LSM6, SDHA, IGHV1-3,
EIF5AL1, ALPG, MRPS28, ACP6, EPHX2, RPL10A, SET, CPS1, VDAC1, HSP90B1, SAR1B, EIF3CL, MVB12A, PTPMT1, RP9, ARPP19, CALM1, ITLN2, TPM4, EIF4E2, MCTS1, UPP1, RAB2A, MTX1, ALAD,
PRKCD, NDUFS3, MAP4, NCOR1, PPIA, EIF2S1, TMSB4X, LMNA, NDUFA12, MKRN4P, TMEM134, GNAI3, CPT2, VASP, SNRPD1, BTF3, PEPD, KHK, DBI, ANPEP, RPLP0, HSPD1, SMIM11, MRPS35, VAMP3,
ISCA2, CSRP2, ABHD17A, DCAF11, MRPL33, MISP, NLRP6, DDOST, ACY1, RPS16, SEC22B, DNAJB11, CDHR2, NAALADL1, STARD7, HSPA5, RPL11, SNRPA1, MRPS5, PHGR1
